GO Biological Process Annotations 2015
Organism: Homo sapiens
Source: Harmonizome

regulation of nk t cell differentiation: AP3B1, AP3D1, IKZF1, TGFBR2, ZBTB16
  Any process that modulates the frequency, rate or extent of natural killer T cell differentiation. (Gene Ontology, GO_0051136)
detection of uv: FECH
  The series of events in which an ultraviolet radiation (UV light) stimulus is received and converted into a molecular signal. Ultraviolet radiation is electromagnetic radiation with a wavelength in the range of 10 to 380 nanometers. (Gene Ontology, GO_0009589)
cellular response to staurosporine: SLC34A1
  Any process that results in a change in state or activity of a cell (in terms of movement, secretion, enzyme production, gene expression, etc.) as a result of a staurosporine stimulus. (Gene Ontology, GO_0072734)
detection of virus: RIGI, IFIH1, TLR3
  The series of events in which a stimulus from a virus is received and converted into a molecular signal. (Gene Ontology, GO_0009597)
s-adenosylmethionine cycle: AHCY, AHCYL1, AHCYL2
  A cyclic series of interconversions involving S-adenosylmethionine, S-adenosyl-L-homocysteine, L-cysteine, and L-methionine. Couples utilization of the methyl group of SAM with recycling of the homocysteinyl group and regeneration of methionine. (Gene Ontology, GO_0033353)
hyaloid vascular plexus regression: NINJ1
  The developmental process in which the hyaloid vascular plexus is destroyed as a part of its normal progression. (Gene Ontology, GO_1990384)
detection of oxidative stress: ADIPOQ
  The series of events in which a stimulus indicating oxidative stress is received and converted into a molecular signal. (Gene Ontology, GO_0070994)
golgi vesicle fusion to target membrane: NKD2, RAB8A, RAB8B
  The joining of the lipid bilayer membrane around a Golgi transport vesicle to the target lipid bilayer membrane. (Gene Ontology, GO_0048210)
response to biotin: HLCS, OTC
  Any process that results in a change in state or activity of a cell or an organism (in terms of movement, secretion, enzyme production, gene expression, etc.) as a result of a biotin stimulus. (Gene Ontology, GO_0070781)
kynurenic acid biosynthetic process: IDO1
  The chemical reactions and pathways resulting in the formation of kynurenic acid, 4-hydroxyquinoline-2-carboxylic acid. (Gene Ontology, GO_0034276)
germ-line stem cell division: ETV5, ING2, ZBTB16
  The self-renewing division of a germline stem cell to produce a daughter stem cell and a daughter germ cell, which will divide to form the gametes. (Gene Ontology, GO_0042078)
adaptation of rhodopsin mediated signaling: RDH11, RS1
  The process in which a rhodopsin-mediated signaling pathway is adjusted to modulate the sensitivity and response of a visual system to light stimuli (that might vary over more than 6 magnitudes in intensity) without response saturation. (Gene Ontology, GO_0016062)
retinol transport: RBP4, STRA6
  The directed movement of retinol into, out of or within a cell, or between cells, by means of some agent such as a transporter or pore. Retinol is vitamin A1, 2,6,6-trimethyl-1-(9'-hydroxy-3',7'-dimethylnona-1',3',5',7'-tetraenyl)cyclohex-1-ene, one of the three components that makes up vitamin A. (Gene Ontology, GO_0034633)
trehalose catabolic process: TREH
  The chemical reactions and pathways resulting in the breakdown of trehalose, a disaccharide isomeric with sucrose and obtained from certain lichens and fungi. (Gene Ontology, GO_0005993)
hypoxanthine salvage: ADA, MAPDA, ADA2, HPRT1
  Any process that generates hypoxanthine, 6-hydroxy purine, from derivatives of it without de novo synthesis. (Gene Ontology, GO_0043103)
regulation of srebp signaling pathway: FBXW7
  Any process that modulates the frequency, rate or extent of the SREBP signaling pathway. (Gene Ontology, GO_2000638)
cellular response to interleukin-13: ALOX15, SHPK
  Any process that results in a change in state or activity of a cell (in terms of movement, secretion, enzyme production, gene expression, etc.) as a result of an interleukin-13 stimulus. (Gene Ontology, GO_0035963)
regulation of lung goblet cell differentiation: FOXP4, IL13
  Any process that modulates the frequency, rate or extent of lung goblet cell differentiation. (Gene Ontology, GO_1901249)
regulation of protein glutathionylation: G6PD
  Any process that modulates the rate, frequency, or extent of protein glutathionylation. Protein glutathionylation is the protein modification process in which a glutathione molecule is added to a protein amino acid through a disulfide linkage. (Gene Ontology, GO_0010732)
glucosylceramide biosynthetic process: UGCG
  The chemical reactions and pathways resulting in the formation of glucosylceramides, any compound formed by the replacement of the glycosidic hydroxyl group of a cyclic form of glucose by a ceramide group. (Gene Ontology, GO_0006679)
gpi anchor release: GPLD1
  The GPI anchor metabolic process that results in enzymatic cleavage of the anchor, releasing an anchored protein from the membrane. (Gene Ontology, GO_0006507)
apoptotic chromosome condensation: ACIN1, DFFB, ERN2, GPER1, TOP2A
  The compaction of chromatin during apoptosis. (Gene Ontology, GO_0030263)
negative regulation of oligodendrocyte apoptotic process: GAS6
  Any process that stops, prevents or reduces the frequency, rate or extent of oligodendrocyte apoptotic process. (Gene Ontology, GO_1900142)
spindle assembly involved in female meiosis: AURKA, FBXO5
  The aggregation, arrangement and bonding together of a set of components to form the spindle during a meiotic cell cycle in females. An example of this is found in Drosophila melanogaster. (Gene Ontology, GO_0007056)
t-helper 2 cell activation: TNFSF4
  The change in morphology and behavior of a T helper 2 cell resulting from exposure to a mitogen, cytokine, chemokine, cellular ligand, or an antigen for which it is specific. (Gene Ontology, GO_0035712)
localization of cell: LHX1
  Any process in which a cell is transported to, and/or maintained in, a specific location. (Gene Ontology, GO_0051674)
pma-inducible membrane protein ectodomain proteolysis: ADAM10, ADAM17, ADAM9
  The proteolytic cleavage of transmembrane proteins and release of their ectodomain that occurs after induction by phorbol-12-myristate-13-acetate (PMA), a protein kinase C agonist. (Gene Ontology, GO_0051088)
s-adenosylmethionine biosynthetic process: MAT1A, MAT2A, MAT2B
  The chemical reactions and pathways resulting in the formation of S-adenosylmethionine, S-(5'-adenosyl)-L-methionine, an important intermediate in one-carbon metabolism. (Gene Ontology, GO_0006556)
ceramide 1-phosphate transport: CPTP
  The directed movement of a ceramide 1-phosphate into, out of or within a cell, or between cells, by means of some agent such as a transporter or pore. (Gene Ontology, GO_1902389)
microtubule sliding: MAP4
  The movement of one microtubule along another microtubule. (Gene Ontology, GO_0051012)
